# male meiosis chromosome segregation

Organism: Rattus norvegicus
Source: Gene Ontology annotations
Aspect: biological process
Evidence codes: IBA biological aspect of ancestor; ISO sequence orthology

The cell cycle process in which genetic material, in the form of chromosomes, is organized and then physically separated and apportioned to two or more sets during the meiotic cell cycle in a male.

Genes annotated directly (3):
- Meikin (meiotic kinetochore factor): acts upstream of or within, ISO
- Mlh1 (mutL homolog 1): acts upstream of or within, ISO
- Tex11 (testis expressed 11): acts upstream of or within, ISO | involved in, IBA

Further genes annotated to more specific terms (1):
M1ap

Identifier: GO:0007060
Parent terms: is a meiotic chromosome segregation; part of male meiotic nuclear division
Child terms with annotated genes: male meiosis chromosome separation (1)
